Organism: Homo sapiens
Source: miEAA, miRPathDB GO Biological process mature

microRNAs (42):
- hsa-miR-101-3p
- hsa-miR-124-3p
- hsa-miR-125a-5p
- hsa-miR-125b-1-3p
- hsa-miR-125b-5p
- hsa-miR-126-3p
- hsa-miR-133a-5p
- hsa-miR-138-5p
- hsa-miR-143-3p
- hsa-miR-144-3p
- hsa-miR-146a-5p
- hsa-miR-148a-3p
- hsa-miR-153-3p
- hsa-miR-155-5p
- hsa-miR-16-1-3p
- hsa-miR-181a-5p
- hsa-miR-183-5p
- hsa-miR-18a-5p
- hsa-miR-200b-3p
- hsa-miR-200c-3p
- hsa-miR-221-3p
- hsa-miR-26a-5p
- hsa-miR-29a-3p
- hsa-miR-29b-3p
- hsa-miR-34a-5p
- hsa-miR-3617-5p
- hsa-miR-365a-3p
- hsa-miR-422a
- hsa-miR-4256
- hsa-miR-429
- hsa-miR-448
- hsa-miR-451a
- hsa-miR-452-5p
- hsa-miR-4720-3p
- hsa-miR-4761-3p
- hsa-miR-494-3p
- hsa-miR-574-3p
- hsa-miR-641
- hsa-miR-9-3p
- hsa-miR-9-5p
- hsa-miR-95-3p
- hsa-miR-96-5p

microRNA set: response to glucocorticoid
